# negative regulation of synaptic plasticity

Organism: Homo sapiens
Source: Gene Ontology annotations
Aspect: biological process
Evidence codes: IDA direct assay; IEA electronic annotation; IGI genetic interaction; ISS sequence or structural similarity; TAS traceable author statement

A process that decreases synaptic plasticity, the ability of synapses to change as circumstances require. They may alter function, such as increasing or decreasing their sensitivity, or they may increase or decrease in actual numbers.

Genes annotated directly (3):
- GRID1 (glutamate ionotropic receptor delta type subunit 1): involved in, IDA PMID:38060673
- RGS14 (regulator of G protein signaling 14): involved in, ISS; IEA
- UNC13C (unc-13 homolog C): involved in, IEA

Complexes and other annotated entities (2):
- Amyloid-beta protein 42 complex: involved in, IGI with UniProtKB:P54763 (occurs in dentate gyrus of hippocampal formation) PMID:21113149
- Amyloid-beta protein 42 oligomeric complex: involved in, TAS PMID:15537891

Identifier: GO:0031914
Synonyms: down regulation of synaptic plasticity; down-regulation of synaptic plasticity; downregulation of synaptic plasticity
Parent terms: is a regulation of synaptic plasticity
